Relations of Homo sapiens TMEM51 in curated interaction databases, through Pathway Commons

TMEM51 interacts with ANKRD13A (BioGRID) [PMID 26186194]; AQP6 (IntAct/BioGRID) [PMID 32296183]; ARF6 (BioGRID) [PMID 34079125]; B3GAT1 (BioGRID) [PMID 34079125]; BCL2L13 (IntAct/BioGRID) [PMID 32296183]; C11orf52 (BioGRID) [PMID 34079125]; C14orf180 (IntAct/BioGRID) [PMID 32296183]; C4orf3 (IntAct/BioGRID) [PMID 32296183]; CAV1 (BioGRID) [PMID 34079125]; CCDC12 (BioGRID) [PMID 33961781]; CCDC167 (IntAct/BioGRID) [PMID 32296183]; CCL4L1 (IntAct/BioGRID) [PMID 32296183]; CCL4L2 (IntAct/BioGRID) [PMID 32296183]; CDH1 (BioGRID) [PMID 25468996]; CLCA4 (BioGRID) [PMID 32296183]; CREB3 (IntAct/BioGRID) [PMID 21516116, 31515488]; CUEDC1 (IntAct/BioGRID) [PMID 26186194, 28514442, 33961781]; CYB5R3 (IntAct/BioGRID) [PMID 32296183]; CYP4F2 (IntAct/BioGRID) [PMID 32296183]; DIRAS3 (BioGRID) [PMID 34079125]; DPP4 (BioGRID) [PMID 34709727]; EBP (IntAct/BioGRID) [PMID 32296183]; ELOVL5 (BioGRID) [PMID 34079125]; EMP3 (IntAct) [PMID 30614533]; EPS8 (BioGRID) [PMID 33961781].
TMEM51 interacts with FAM114A2 (IntAct/BioGRID) [PMID 26186194, 28514442, 33961781]; FNDC3A (IntAct/BioGRID) [PMID 26186194, 28514442, 33961781]; GALC (IntAct/BioGRID) [PMID 26186194, 28514442, 33961781]; GET3 (IntAct/BioGRID) [PMID 32296183]; GJA1 (BioGRID) [PMID 34079125]; HECW2 (IntAct/BioGRID) [PMID 26186194, 28514442, 33961781]; HRAS (IntAct/BioGRID) [PMID 30194290, 30639242]; HSPA12A (IntAct/BioGRID) [PMID 26186194, 28514442, 33961781]; ITCH (IntAct/BioGRID) [PMID 26186194, 28514442, 33961781, 37219487]; KBTBD7 (BioGRID) [PMID 26186194]; KCNJ2 (IntAct) [PMID 32541000]; KRAS (IntAct/BioGRID) [PMID 30194290, 30639242, 34079125]; LAMP1 (BioGRID) [PMID 34079125]; LAMP3 (BioGRID) [PMID 34079125]; LAMTOR1 (BioGRID) [PMID 34079125]; LMNA (BioGRID) [PMID 24623722]; LYN (BioGRID) [PMID 34079125]; MARCKS (BioGRID) [PMID 34079125]; METTL15 (BioGRID) [PMID 33961781]; MRPL12 (IntAct/HPRD) [PMID 16169070]; NEDD4 (IntAct/BioGRID) [PMID 26186194, 28514442, 33961781, 37219487]; NEDD4L (IntAct/BioGRID) [PMID 26186194, 28514442, 33961781]; NINJ2 (IntAct/BioGRID) [PMID 32296183]; NRAS (IntAct/BioGRID) [PMID 30194290, 30639242]; OCLN (BioGRID) [PMID 34079125].
TMEM51 interacts with PDCD4 (IntAct/BioGRID) [PMID 26186194, 28514442, 33961781]; PLCB3 (BioGRID) [PMID 33961781]; PLP2 (IntAct/BioGRID) [PMID 32296183]; PTER (IntAct/BioGRID) [PMID 26186194, 28514442, 33961781]; PTPN5 (IntAct/BioGRID) [PMID 25416956]; PTPRA (IntAct/BioGRID) [PMID 27880917]; PUS7 (BioGRID) [PMID 33961781]; RAB11A (BioGRID) [PMID 34079125]; RAB35 (BioGRID) [PMID 34079125]; RAB5IF (IntAct/BioGRID) [PMID 26186194, 28514442, 33961781]; RAC1 (BioGRID) [PMID 31871319]; RBM14 (BioGRID) [PMID 33961781]; REEP4 (IntAct/BioGRID) [PMID 32296183]; RHOD (BioGRID) [PMID 31871319]; RHOF (BioGRID) [PMID 31871319]; RHOJ (BioGRID) [PMID 31871319]; RHOQ (BioGRID) [PMID 31871319]; RTP2 (IntAct/BioGRID) [PMID 32296183]; SBDS (BioGRID) [PMID 33961781]; SEC61G (IntAct/BioGRID) [PMID 32296183]; SFT2D2 (IntAct/BioGRID) [PMID 32296183]; SFXN3 (IntAct/BioGRID) [PMID 32296183]; SH2D4A (BioGRID) [PMID 33961781]; SLC39A11 (IntAct/BioGRID) [PMID 26186194, 28514442, 33961781]; SMAGP (IntAct/BioGRID) [PMID 32296183].
TMEM51 interacts with SMIM1 (IntAct/BioGRID) [PMID 32296183]; STRIT1 (IntAct) [PMID 32296183]; STX4 (BioGRID) [PMID 34079125]; STX6 (BioGRID) [PMID 34079125]; STX7 (BioGRID) [PMID 34079125]; SUSD3 (IntAct/BioGRID) [PMID 26186194, 28514442]; TMEM107 (IntAct/BioGRID) [PMID 32296183]; TMEM14A (IntAct/BioGRID) [PMID 32296183]; TMEM14B (IntAct/BioGRID) [PMID 32296183]; TMEM17 (IntAct/BioGRID) [PMID 26638075]; TMEM216 (IntAct/BioGRID) [PMID 26638075]; TMEM242 (IntAct/BioGRID) [PMID 32296183]; TMEM254 (IntAct/BioGRID) [PMID 32296183]; TMIE (BioGRID) [PMID 32296183]; TMX2 (IntAct/BioGRID) [PMID 32296183]; TOMM34 (BioGRID) [PMID 33961781]; TSNARE1 (IntAct/BioGRID) [PMID 32296183]; TTI1 (IntAct/BioGRID) [PMID 26186194, 28514442, 33961781]; UBE2J1 (IntAct/BioGRID) [PMID 32296183]; VAMP4 (IntAct/BioGRID) [PMID 32296183]; VTI1B (IntAct/BioGRID) [PMID 32296183]; WBP4 (BioGRID) [PMID 33961781]; WWP1 (IntAct/BioGRID) [PMID 26186194, 28514442, 33961781]; WWP2 (IntAct/BioGRID) [PMID 28514442, 33961781]; ZC3HAV1L (BioGRID) [PMID 26186194].
TMEM51 interacts with ZFPL1 (BioGRID) [PMID 34079125].